# PLASMACYTOID DENDRITIC CELL

Organism: Homo sapiens
Source: Enrichr library ARCHS4 Tissues
Set type: genes most highly and specifically expressed in a cell line or tissue across uniformly processed public RNA-seq samples
Resource: http://amp.pharm.mssm.edu/archs4

Genes (2315):
OR1R1, KCNH8, RBKS, SDSL, TCAF1P1, WDR53, SCARA5, SLC22A1, SMPD2, MYO5BP1, LRFN4, CISH, ARMC5, OTOF, DNASE1L3, ATOSB, GLYATL1B, NXPH3, FUT7, HOXC4, KIAA0040, GAB2, SIGLEC1, SETP21, TMEM62,
SUCNR1, ZNF710, RANP1, HDAC10, BLOC1S5-TXNDC5, HLA-DRB5, ZBTB5, PROSER2, SMIM35, NCF2, ADORA2A, MTCO2P30, CCDC116, NKAPL, CIB2, ZNF512B, DERL3, RAVER1, MYO7B, PLA1A, CTNS, CYP2J2, KRT19P2, GLT1D1, PRSS21,
PMAIP1, GAL3ST2, FBXL14, ACSL5, BAK1, KLHL11, MALRD1, TAC1, CYP7B1, ACKR2, FAM53B, RNASE6, LRCOL1, ZHX2, SDR42E1P5, RGS1, RFXAP, PRPF19, CD40, HLA-F, FBXL13, WDR24, KCNA5, TARDBPP2, MYOF,
ST3GAL4, SLC25A28, ZNF296, NUTM2D, IRF2, ZNF256, LRRC37A15P, CCL3L3, CHMP4BP1, AJAP1, KLRF1, VSIG10L, SMPD3, HCG4B, DOK2, SPDYE2B, LRIT3, TLR6, TNNI2, POC5, THEM5, PTGER4, PXDC1, CACNA1F, H2AC19,
NPHP4, MYD88, LAP3, CHRNA1, GPR132, CCDC17, RFPL4A, RAB38, BAHCC1, ABHD16B, S100A5, TGM4, RAG1, SSR4P1, MOB3C, FITM1, DENND1C, RPS6KC1, B3GNT2, IQSEC2, GRAP, IL7, TICAM2, CICP14, SAMSN1,
OR52N4, ETV3L, DUX4L50, PLAAT3, LRRC63, ERN1, MBNL3, TFEB, LRRC46, TBC1D9, TAPBPL, GCSHP5, FERMT3, NFKBIL1, CCDC61, STXBP2, SUSD1, LILRB1, ZNF865, RFESD, DPY19L2P4, STAMBPL1, ETV7, PRB2, POU3F1,
KLHL13, VNN2, MTCO2P16, TBC1D22B, ADGRG3, RBM45, ARHGAP42, NOTCH1, SPRN, SRP9P1, MKX, FBXO6, FCER1G, DLK2, TYROBP, NOC4L, H3-7, OTULINL, NAGA, SMOC1, CCDC183, PPIAL4C, TREML2, NAPSB, GPR137B,
MTFP1, SHISA3, LSM14B, NHLH1, HAO1, PNOC, CSNK1G2P1, RAB11FIP1P1, MNDA, HLA-G, ESR2, GCH1, CCL4, SPN, SPATA24, FSBP, IL4R, ASB7, TNFRSF8, UNC93B3, NELFB, PMF1-BGLAP, SLC25A19, GMEB2, CLIC2,
TXNDC11, ULK4P1, HPS6, CXCL8, WNT10A, OLFM5P, ISG20, SMC1B, GPRC5D, FOXD4L1, PLAAT2, NCR2, DPPA2, ABCD1, TUBAL3, GYS1, MAP3K19, RXFP4, SENP3, PHEX, CATSPERT, TRIM26, PRSS36, CHTF8, REXO1,
IFNLR1, ABCB6, KRT8P12, ISG15, HLA-K, ARAP2, DDX43, H2AB1, TYRO3P, NUTM2B, PDCD1, FLT3, CCDC134, AVPR1B, ADAT3, TSHR, IFIT5, IGSF10, CPNE9, MS4A14, DDX31, GPR75, RFPL4AL1, ZMYND19, TIFA,
LDHAP2, LOXL4, NSRP1P1, IRAG2, BMP10, CBX3P2, POMC, NDOR1, ZNF784, RNF31, HMHB1, IL12B, ELOVL1, PLA2G4A, STX11, LAD1, MOXD1, TBX19, LTB, GP5, TRIM22, IL2RA, IL1RN, SRC, GARIN4,
IFNA21, YRDC, VMO1, PKD1P1, USP50, FAM228A, EMILIN2, PLEKHG6, SNX19P3, BMP4, DTNBP1, ARL8A, ADORA2B, TNFRSF11A, FSCN1, P2RX2, CXCL9, MC5R, ADAMDEC1, WARS1, MAP1A, HMGB1P17, KPTN, SEL1L3, SNX20,
CHAC1, DSE, SLC25A47P1, ATF3, UPK3BP1, GUCY1A1, SERPINB9, HDGFP1, NACC1, FMO4, MS4A12, CCDC83, TTC41P, ZNF625-ZNF20, CDC14A, SLC6A9, RAMP2, PPP6R1, ZNF467, HLA-DPB1, KCNE5, CAPG, KRT18P20, SRSF9P1, MYOT,
ULK4P2, FBXL9P, TEF, PTCRA, SAMD9, TTYH2, INAFM1, CYP2T1P, ZBTB9, PMS2P7, PHC1P1, MAPKAPK2, PPM1J, TATDN2P2, OR2L1P, BTN3A3, MX2, H2BP2, LDHAL6B, ST20-MTHFS, H2AC18, TP53I11, NOD2, KDM8, SLC25A15,
CYTIP, ZAN, SAP130, FUT4, PRDM1, H3P16, TIFAB, TPM3P4, ARHGAP42P2, IFNW1, HLA-DPA2, XIRP1, ZNF852, GADD45B, ZDHHC4P1, FBXO10, RPL3P4, NFKB2, PMS2P5, PARP10, SNAPC4, CTAGE15, MTND4P14, IFNB1, TYMP,
THEM7P, SKOR1, NUDT18, ATG4C, DBIL5P, URB2, UBE2F-SCLY, CTBP2P4, SIGLEC14, ZFAT, DPY19L2P3, GFI1, TMEM109, WDFY4, RUBCN, NFATC1, DCPS, ESR1, POU4F1, TNFRSF21, POLR2CP1, TAF5, LCP1, NPPC, BMP6,
IL2RG, CRYZP1, ZNF137P, FBXL6, CYBB, GRID2IP, HCLS1, AMDHD2, RHBDL3, MAP3K8, STAC3, KBTBD11-OT1, ULK4P3, CD300LF, TRDC, CSAG3, CD74, HCG4P11, DNAJC6, GJA3, HELZ2, F8A1, ZNF628, BORCS6, SNX9,
CPTP, LY86, TDRD7, JAML, TXN, NR4A3, PPP3CC, ZNF816-ZNF321P, OR3A3, EIF2S2P3, ZNF416, FZD2, HLA-DRB6, SF3A2, ST3GAL1P1, FCF1P2, TNFRSF13B, DDX60, BCL2L11, ZSWIM3, A4GALT, RPL9P33, WDR82P1, FAM43A, MYL12BP2,
DEFB1, CD36, CTSO, TRIM64B, GPR18, BTN2A2, CTU1, BEND3P3, RNF32, EBLN2, SNX11, TESK2, ENPP4, CLEC10A, RET, RPSAP14, PALB2, ZNF672, SH3GL1P3, ZNF646, KIF7, NGFR, HASPIN, SERTAD3, ZNF391,
CASTOR1, IFNWP2, SPHK1, KRT17P2, N4BP1, GJA9, IMMP1LP2, NT5C3A, ZNF768, NKAPP1, AKNA, CLP1, TDRD1, GZMH, TGFBI, ZNF572, BTK, DBX1, CD4, SBNO2, H2BC12L, MGAM2, CDH20, FCHSD2, TLR8,
SLC7A5P1, PPP1R14BP3, CEACAM21, PPP1R9B, NUDT19P3, KLHDC7B, CASP7, CBFA2T3, SFMBT2, MREG, CPNE6, MMP25, CYP27B1, SLX9, KCNC3, GPR50, RPL32P29, IDO1, OSCAR, CCDC22, NAGLU, FAM177B, LGMN, FES, DTX2P1,
UGCG, PWWP2B, TP53TG5, PLEKHG4B, RTEL1, ZDHHC23, APOM, IGKV5-2, UNC93B1, RPS20P35, SLAMF1, BTLA, CTSZ, NAT14, SLC4A2, CCR2, FSD1L, ITGAL, MTCO1P8, SLC35A4, IL23A, TRH, DHX37, ANKRD22, OR13J1,
RAB9A, RIPK3, CKS1BP3, CNTNAP1, XRCC6P2, KRT17P1, CTBP2P6, POPDC2, CRAMP1, BZW1P2, PTPRO, CLECL1, ETV2, RELA, GMPR, CD68, HLA-DOA, ZNF469, TBC1D3K, NPTX2, PRR14, SNX18P9, GUCY2F, CYYR1, IGHD,
JCHAIN, ZNF668, SH3BP5L, ACSM1, ALG2, ARHGAP45, SCAND3P1, NXT2, CATSPER3, IRF5, TATDN2, TMEM102, CA8, ELOCP19, ITPR1, MMP13, ABCC11, VN1R5, CADM4, RHCG, CDR2, SLC2A6, SLC37A1, LGALS9C, SLC10A3,
PEDS1-UBE2V1, P2RY6, TRHR, MAP2K6, ARPC3P1, POU4F3, PRM3, FAM209B, DKK4, MSRB1, CHST10, RPUSD1, ZNF408, ZSCAN16, TNFSF9, TRGV4, DCK, NT5CP1, PARVG, ZBTB17, RING1, SRGAP2D, NOTCH2, NIPA2, TRPA1,
HLA-DPA3, SPRY3, ZBTB39, TRBV1, TAL2, FTH1P15, RNF43, FOXO3B, TRIM34, IFT70B, ATG4A, GPR153, DDI2, RASSF7, LGALS9B, NRROS, TMEM131, MBL3P, FBRS, GCSAM, LORICRIN, FOXD4L3, MSMP, DUX4L9, CIC,
TBX21, P2RY2, EXT1, ADAP2, EIF4A1P7, MTATP6P11, IRF4, RB1, TRMT61A, CDHR5, CSK, PCNX3, PRR5L, CGAS, PTGDS, ATP13A1, CD300LB, OR2A7, IFI44L, SETP16, ZNF658B, TAL1, MBLAC1, PALD1, TIGD2,
SYNPO, IFI30, SEMA7A, ARHGAP27, LIPJ, HNRNPA3P6, SECTM1, CPLANE2, ASS1P1, ASPHD2, KCNK10, SOCS3, FAM53A, UNC93B6, ZNF575, MVK, COL24A1, KDM4D, PTGES3P2, SPI1, ALG1L2, CFAP144P1, RRAGC, DPP3, SLC38A12,
ZDHHC1, AKR1C7P, SCAMP5, EDEM1, FBXL19, EHD4, STK25P1, TNFRSF18, IKBKG, CRLF2, FAM3C2P, BATF3, SULF2, SAMHD1, HDX, ODAD4, ZNF34, RBPMS2P1, PARP12, RAB4B, COL8A2, CPT1B, RNLS, SERPINB10, IGLC5,
SLC44A4, LY96, SEMG2, CCDC106, DPH2, GNL3LP1, FTCDNL1, RAB39A, CCR9, PRMT1P1, ASPNAT, CFAP46, OTOGL, IFITM1, FLG, SLC35F3, HESX1, WDR4, ARHGEF34P, NEURL4, NBPF7P, TMPPE, OR5B21, HLA-DPA1, RFTN1,
ACOT4, ARHGEF19, ZBTB32, NACAD, ZAR1, CFAP119, HNRNPA1P25, ZNF524, KL, GRAMD1B, SLC9C2, IL6, LILRA3, TRIM62, HNRNPUL2-BSCL2, IFI44, DCLRE1A, RAPGEF1, LRRC42, SIGLEC6, LRRC23, IFNA5, IFI27, EVI2B, SLA2,
KRABD3, CCL4L2, PKN3, PGAM1P7, VCAM1, SLC16A13, B3GALT4, SEC14L1P1, ENTPD7, NRL, SH3BP4, SP140, TRGV3, AHCYP2, SLC15A4, NLRP9P1, LGALS2, HMGN2P5, RNPEPL1, PIP5K1B, RMDN3, HSPA1L, LAP3P2, PLAC8, TTC7A,
MMP11, POC1B-GALNT4, RHEBL1, LRGUK, SYCP2L, ITPKC, TXNDC2, CXCL13, CCL3L1, CXCR3, PRSS3P3, PPP1R16B, RELL2, ZCCHC2, RNF138P1, PRR22, ZNF77, LPXN, ZNF311, ZBTB22, ACP3, SLC12A7, HAVCR2, HDC, STAT5A,
BNIP3P11, LILRA4, RHOF, TRIM43B, PLAAT5, ABCG1, CCL3, MFSD12, TCL1B, APOBEC3F, NCF1C, CDPF1, TNFSF15, IGSF3, FIZ1, SERPINB13, PDE4B, PMS2P4, METTL27, WBP1LP2, MED12, SH2D7, CIMAP1B, CARD11, NEU4,
IFIT1B, JAZF1, OXSM, HECTD3, BHLHE22, ZBTB2, FGD3, MZB1, TKTL2, PSMA8, PTPN22, LCN12, NDST2, PTK2B, IKZF2, TTC4P1, AMBRA1, ZNF777, PHB1P13, OR1L8, HNRNPCP2, EPHX3, APH1A, LGALS9DP, CNGB3,
FERP1, BANK1, TFPT, FRS3, FAM81A, PHETA2, SPATA45, TFPI2, SMIM5, LHX2, BRI3BPP1, SLC2A9, FMNL3, SH2B3, LRRIQ4, CD8A, TIPE2, IL3RA, MAML2, ALX3, ZBTB12, SAC3D1, MCF2, CCNA1, MTND1P11,
STOX1, FPR3, RDH12, OR52K3P, PHB1P9, PDIA3P1, PI4K2B, TSC22D4, ZNRF2, HUS1B, CLEC2D, H4C9, PDCD2L, ZBTB7B, C1DP1, SMG1P2, ANKDD1B, MS4A6E, CYP2U1, BRPF1, TLR7, NONOP2, ZNF805, SNX18P4, RPS24P17,
WDR88, ZNF48, GNRHR2P1, PARS2, PRRG2, SRPX, STK16, CMPK2, TNIP1, TMEM191A, DSC1, TGM1, SPTA1, GPRIN1, SLC4A3, RGS13, KCNG2, RPIA, DENND10P1, NIPSNAP3B, ZSWIM4, H2BW2, IFIT1P1, GABRR2, GNGT2,
RASGEF1A, MYPOP, ATP12A, TP63, ISOC2, TFEC, PCNPP1, PLD4, MYBL2, MYOM1, SQOR, HLA-DQB2, SLC29A3, PIK3CG, TRGV8, ARID5A, RECQL5, RRN3P2, IFI16, DUSP5, LMF1, GPR150, IL4, HNRNPLP2, BHLHA15,
WARS1P1, ALPK2, COQ2, PDC, AMER1, MILR1, SMIM3, SIK1, ADAM8, ZNF45, MEF2D, RMDN2, KLF13, NEURL3, ALOX5AP, EHBP1L1, ZC3H3, BCL2L13, COL26A1, ARHGAP11B, CYP4F25P, JADE2, DRGX, LGALS9, ATP6V1G2-DDX39B,
RUFY4, ATP5MF-PTCD1, SPIB, UVRAG, CD70, PDPK2P, P2RY14, LYN, KRT8P33, CTSS, PCSK4, CHPF2, FAM171A2, CCDC13, ASAH2, C3AR1, HMGB1P31, SPATA2L, NTAN1P2, OR9A1P, RGS7, GPC5, MFSD2A, GPR33, IL10RA,
BAHD1, CABLES2, ACTR5, NUDT17, IFNL1, EIF4A2P1, TEX19, PEX7, UBE2SP2, PDCD1LG2, DLGAP3, LSM12P1, NCF4, TRAFD1, BEND3P2, BCORL1, ZGPAT, INTS12, LAG3, ABCB10, ZP1, SERPINF2, TCP10L, TMEM139, SIDT1,
MBOAT4, PZP2P, RSAD2, HMSD, ZNF597, TLCD1, PHKA1P1, DHX58, BLK, HCG4P5, TRAF4, HMGA1P8, SLC7A5, SMARCD2, FAM50B, NTN1, CAPN15, CCDC87, RCE1, NFKBIE, GPRC6A, OAS3, PDF, HTR3A, NMD3P1,
DENND1B, MRC1, GRINA, CCR7, NEFLP1, DUSP8P5, MVB12B, PAX8, CCR12P, GPNMB, BSPRY, MIA, TNFSF4, TRGV5, IFNE, FBXO41, ELK1, ASS1P12, ACADS, NLRP4, NAP1L4P1, ZNF837, TAF6L, ZSCAN32, FOXC1,
OVCH1, PCDHGB3, ADGRB3, LY75, KCTD5, ANKRD61, EBF4, ENDOG, OASL, DLX4, CUEDC1, PROC, GPR65, CD2AP, PTMAP4, C4orf33, GLI4, RBAK-RBAKDN, CCDC102A, MTCO2P11, GPX7, NUTM2G, IGLL5, S1PR4, TPI1P2,
KDR, PLXNA4, CHODL, INPP5J, CPLX1, TCL1A, GPR55, KIF26B, EPHA2, RAB30, CBLN3, CD80, HLA-B, ZRSR2P1, PCED1B, ZMIZ2, BCL2L14, RUMY2, ERF, RMC1, PCDHGA12, EFNA3, DYRK3, JSRP1, EFNA4,
LRRC37A12P, CALCRL, IFI35, TAMALIN, MTATP6P16, PLP2, HOXB4, CD274, TRIM43CP, TMEM201, TRGV5P, KCNJ4, ATP6V0CP3, GUCY2D, FKBPL, IQCB2P, SLC12A3, TBC1D4, ZKSCAN8P1, GYPE, TXNDC8, CD83, KRT18P22, RUMY4, PROB1,
USP18, RAMACL, CD300C, CDH1, ACTG1P3, ZNF41, TELO2, TMEM106A, SIGLEC5, APOBEC3A, CSRNP1, HIRA, PLVAP, PAX2, IL18RAP, PTCHD3P1, TBC1D13, CDH23, PANX2, FAM186B, SNAPC2, PDE7A, SEMA4A, DBF4P1, MTMR1,
FAS, NRM, PTGIR, ERICH3, PDGFB, FBF1, GUCA1A, SIAH2, ST6GALNAC4, MPEG1, HMGN2P15, IFNA1, PANX1, ACOT6, LCNL1, SNN, ARL2-SNX15, ARHGAP24, EFCAB8, EGLN3, ZNF57, NEMP1, ABCD2, ALDH4A1, ANKHD1-EIF4EBP3,
SPATA32, CORO1A, OR52N2, CEP131, DPP4, DTX2, FHL3, BCL2L12, NMI, FIG4, KRT18P63, CIITA, ATAD3A, RANBP3L, LRRC61, ENPP2, NAGS, SIRPB1, HNRNPA3P12, SPSB2, OR2L13, GPR15, MORC1, ZNF319, ZBTB33,
AZIN2, BORA, ECHDC3, AANAT, DGKQ, ABHD15, BEND5, SELL, CPEB2, B3GNT9, BST2, CD38, RAB15, NPM1P25, MBOAT1, BORCS8-MEF2B, FOXA1, LILRB3, IGLC2, OR1E1, MRM1, SLC6A12, SCAF1, HGH1, FLVCR2,
CUX2, PIM3, MAP10, THBD, MIIP, CNN2P9, RNF25, SRP68P1, AHCYP7, SAMD15, DND1, FIGLA, MAPK7, GHRL, VAV1, BCAR3, ZNF775, SLC23A1, HMX3, MGLL, BCL2, ZNF705EP, SETD1A, GALR2, SSC4D,
IFNA13, TNFSF18, ZNF229, UBE2V2P3, TMEM86B, MX1, ZSCAN20, SLC10A7, DOCK2, MTCO3P11, GJD3, SERPINB8, C1orf50, MYO1E, ZER1, SLC9B2, CCL7, LENG1, SDHAF1, FYB1, OR14L1, ZNF787, NT5C3AP1, NEK11, DNAJC5B,
SNX18, LILRB4, S1PR1, TLR9, CRTC2, WAS, HLA-DQA2, TRAF1, SPACA3, CD5, IPO4, HOXB2, PEX10, ADGRF3, IFNL3, IGLC3, PP2D1, VILL, YY2, DKK1, RGS18, HOXB3, RPS10-NUDT3, EIF4EBP3, GPR183,
OVCA2, TTC24, MCTS2, ZKSCAN4, NSFP1, CYB561A3, DDX55P1, LSP1, STAT1, ADM5, SASH3, PIWIL4, EMILIN1, GGT1, DIPK1A, ALG10, CBY2, ELF4, NIPA1, CACNG6, CTSLP6, C9, STX16-NPEPL1, CMTM7, ZSCAN5B,
ARMCX6, TRIM60P14, TOE1, MTFR2, PES1, CTU2, ZBTB49, RASA4DP, RUMY1, TNFRSF17, CD7, TMCC3, GPSM3, VGLL2, RELB, PLEKHF2, SLC38A5, CLEC4C, CHRM4, MYO1G, MUC1, UNC93B2, IFIT2, TRIB1, IMPDH1P10,
ADAP1, MED26, HLX, BCL3, SLC18B1, CDK5R1, RASSF5, RRBP1, APOBR, SOCS1, UGT3A1, OR56B1, ESPNL, AKR1E2, EPDR1, NCF1, RBM11, DTX4, ZSCAN12P1, G6PD, HHAT, PPP1R14B, PREX1, PRDM11, TRAPPC9,
BIK, PIK3CD, RTP4, MTND4P15, PIK3AP1, CETP, DRD4, KBTBD8, ICAM1, AIRE, SGCZ, RIBC1, SLC43A3, PLEKHA3P1, MYH7, ANKRD65, PRICKLE3, HIVEP2, ACTN4P1, TMEM185B, DLL4, CHAC2, KCTD19, CICP7, LILRB2,
ZNF142, RRH, DNLZ, CTAGE6, SP6, CHST7, UBE2FP1, MROH6, ZNF618, ZNF582, PDGFRL, SHD, FTLP14, SP3P, CCL19, SPIC, GEMIN8P4, NOD1, ABTB2, CTSC, BIVM-ERCC5, NEK8, HPD, NKG7, ADCK2,
DOCK10, IL21R, CCDC9, INSM2, CHMP4B, CDRT15, IL18R1, PTGS2, NOP56P1, KRT8P46, MTND4P9, BLNK, GOLGA8H, PCDHGB2, HEXIM2, ADORA3, INTS5, PHLDB3, TRPV2, PPAN-P2RY11, EEFSEC, HCG4P3, LINC00265-2P, KIF13B, CLEC17A,
PLXNB3, TSPAN33, DHRS13, KCNH4, MYBPC2, GPATCH3, CMKLR1, PDX1, NR5A1, CXCL11, CCDC50, POLD1, RPS6KA1, LTK, PRAME, SNAI1, LY6E, LILRA1, OXGR1, TMEM198, PTBP3, DYRK1B, HTR2B, OR13E1P, PRPS1P2,
LGALS12, CYB561D2, ZFP41, ATP8A1, CIR1P1, PPP1R14A, PARP9, FAM167A, NKD2, SYNGR2, GPBAR1, CFAP184, DDX12P, BEND3P1, CACNA2D4, SNAI3, SEC61B, RHOQP1, GTF2H4, ATXN7L2, ORMDL3, GBP1, MYO18B, PPCDC, APOBEC3H,
ZFYVE26, AGER, DNAH12, DIRC3, GPKOW, IFNA20P, UBQLNL, RPL7P42, CTSH, RPP25, SLC46A3, FAM86EP, HERC6, GPR160, SIX2, ATF5, DRC10, OR7E7P, LIME1, ADPRH, NAPA, SLAMF7, TULP2, SFTPA1, TCP11,
THAP12P5, TCAF2P1, STAP1, THEMIS3P, CD200R1, KLRA1P, HLA-DRB8, FUOM, TSSC4, RAMP1, RPS6KA4, FOXD4L4, ATP5PBP5, TSSK6, EBI3, ARHGEF3, ACTL10, ADTRP, TP53I13, ADCK5, VANGL1, IPPK, RASAL3, CCL8, HNRNPA1P49,
CLIC5, RNF144B, KCNK17, AHCYP5, DUSP2, SUV39H1, ATP10A, RHOQP3, CDYL, FAM90A1, TNF, FHIP1A, ZNF804A, GALNT3, BYSL, TREML3P, CCR3, OR3A2, ERLN, RUNX2, UPK3A, STX5, ARHGAP30, FGF16, BATF,
SLC41A2, DLX1, NUDT4B, MTHFSD, PAIP1P1, ENDOD1, ASPRV1, HLA-DRA, NAT1, EDARADD, IGFBP4, CLC, CHST11, PLEKHG4, SLC10A4, CSN1S1, DCLK2, CDKN1A, FOXP3, NECTIN1, FRG2, SPRED2, IFIH1, HVCN1, OSGIN1,
IKZF1, CEP128, FAM187A, SNTA1, LYPD8, HSH2D, TMPRSS13, HLA-DMB, TRAPPC10, LTA, P2RX1, P2RY10, PIGCP1, CCDC73, TNFSF8, MAP3K14, KCNQ1, MPRIPP1, PACC1, DMRTA2, ISL2, TNRC18P1, EAF2, MGAT2, EPS8L1,
BTNL2, LVRN, ACOX3, JAK2, WHR1B, TRIP10, ST8SIA4, MIA-RAB4B, STIMATE, CNOT3, POLRMTP1, AMIGO2, RAB43P1, TIGD6, CEP72, LRRIQ3, RAB29, ATG4D, TMED7-TICAM2, IFIT1, PLCB3, TSPO2, APOBEC3G, PHB1P15, MEF2B,
IGLON5, OR7E102P, ELL3, TAF5L, CCDC71L, UCP3, TNFSF13B, RELT, RUNX3, KLF16, PIK3R5, PAGE2B, UBALD2, DEPDC7, MON1A, ACRBP, HTR4, INHA, PTGES3L-AARSD1, SLC25A20, RPL32P1, BEND4, PADI1, NEXN, C1QL3,
FGL2, MTCYBP21, TEX14, PTGER3, ZFP69B, FPGS, PCDHGB5, FBXO39, MIX23P3, CES1, KLC2, EPHB1, THAP8, TTC39A, MSL3B, UBD, ZNF366, ASCL2, NEMP2, CSF2RB, MINAR1, KLHL41, DNAL4, TECTA, HLA-DQA1,
ZCWPW1, TOMM20P2, SSTR3, MASTL, IRF8, FAM24B, CNPPD1, GPR141, ISY1-RAB43, SCT, MTND6P21, JOSD2, SRGN, LRRC14B, APBB1IP, ICOSLG, CYP19A1, HLA-DPB2, KMO, OR2C3, ZXDB, TAS2R14, GOLGA8K, CD2, CRACD,
CCDC188, IFI6, CCRL2, LCE5A, ZNF79, P2RX5, MTND5P14, UBE2E2, ATXN7L3, LYSMD2, IGLC1, CAPN6, ZNF598, HERC2P10, HAPLN3, SMURF2P1, ZBED10P, LDC1P, BMF, CLCF1, PUS10, ATRIP, FOXD4, RTN4R, RAB35,
ABHD8, CXCL10, TRANK1, IL12A, MTCO1P11, CCDC97, HIVEP3, ST14, RAB7B, HLA-DQB1, GARIN2, ZNHIT2, MAN1A1, DOLPP1, IFNWP19, GGACT, PMS2P10, ALOX12, IGHEP2, DCAF15, DRD5, KHDRBS2, XKR8, SETD9, HSF5,
ZNF446, MPND, GNMT, RHOU, NUDT4P2, STIMATE-MUSTN1, ARMC7, PIP5K1A, RPSAP41, MPV17L2, WDSUB1, ECE1, CLLU1-AS1, SH3BP1, PRKCD, RPA4, PROZ, ANKRD18EP, CRYBG3, GNG8, MED25, TREX1, BID, SLC32A1, NUTM2A,
CREM, SLC7A11, TSKS, FCER1A, RNF19B, ASB14, CD48, TREML4, HS3ST3A1, TLCD3A, ELFN2, H2BC19P, THEMIS2, PDE4DIPP1, GPR146, OSBPL5, NLRP7, ATP6V1E2, AP1S1, TTLL11, MCOLN2, KLRF2, TMUB1, RASSF2, CERS6,
MICAL2, TRMT10A, MMP20, CENPUP2, POC1A, PATL1, LIN37, SP110, UTS2R, NRXN2, TRADD, SPTBN5, FGD2, MTM1, ZDHHC12, NIBAN1, SDF2L1, ZC3H12A, GLYATL1P4, ZSCAN9, FXYD2, STAT4, NCF1B, ATP5MC2P3, TRIM61,
MTX1LP, BAIAP2, ZACN, KRT18P34, NFKB1, SLCO4C1, CHST2, PLCXD2, TCP11L1, GCNT7, ZNF727, CLPB, CBX4, CYCSP52, TAP1, ELL2P1, HLA-DMA, TCIRG1, PTPN23, MICB, DOHH, ZNF175, LRRK2, ZNF324B, DAPP1,
VRK2, SMCR8, ARRDC5, SELPLG, ACTG1P4, SAMD9L, ABHD6, LILRA5, SLC25A1P5, KCNA3, ENAM, SLFN12, AURKC, NLRC5, CCDC192, TCF3P1, CD86, TNFSF13, RILP, RIMS3, SLC35A2, PROCA1, GZMB, ZNF222, PACSIN1,
MRPS31P4, ARL9, IGKC, TPM3P6, PFDN6, GSX2, TMEM217, GAPDHP62, KLHL15, CYRIA, FLNB, PARP4P2, TRIM21, ITM2BP1, RNF103-CHMP3, OTUD4P1, INSL3, ADGRG5, GAPT, RIGI, PIGHP1, HNRNPA3P10, SOX15, TMX2P1, YY1P1,
FAM86FP, ARHGAP31, ATG101, OAS2, RPL4P6, OSBPL7, SMIM9, RFX5, ZNF653, NADK, ZBTB45, INO80B, RPL12P10, ATP13A2, DSTNP1, FAM222A, MSC, CASZ1, TNIP2, PAOX, DDX11L2, GNA15, CD69, CXCR2P1, CLIC3,
KRT8P5, USP35, ANKRD33B, SMTNL1, WDR25, GPR174, DUX4L37, TNFSF10, DDX28, PRMT6, LAMP3, ADM2, OR7E38P, TRPC5OS, RHBDF2, SIGLEC12, XK, SLC25A43, FRRS1, KRT17P6, IFNL3P1, PMCH, FRMD3, SARS2, GTSF1,
RRP9, SOX30, RALGAPA1P1, TEC, INCENP, GMIP, ITGB7, SIT1, INTS9, MDFIC, ZNF174, TUBB8P2, TMIGD2, TXNDC5, TNFRSF4, ZXDA, ENTHD1, TMEM235, SERTM2, KRT5, RPS20P4, ALDH1L2, PCDHGA11, TDRD9, TOR1B,
PRR12, PLEKHO1, TIGD3, FCRLA, DNASE1L1, IL15RA, KHK, DSPP, EPSTI1, GOLGA8VP, PLEK, GCSAML, ZBTB12BP, SPTLC1P1, IL27, INTS15, ALG1L13P, BCL9L, NCKAP1L, HLA-DRB4, LRSAM1, MS4A1, WDR64, OAS1, PBX2,
PPP1R15A, GTPBP6, DCANP1, CD180, PRKAR2B, DCLRE1CP1, ARR3, PRDM4, IRF7, REPIN1, HLA-DOB, VWA3B, RPL38P3, MST1R, MYCL, SIRT6, RPL7P51, BNIP3P5, KRT8P11, NR2C2AP, PTPN1, KHNYN, AVEN, IFIT3, BIRC3,
PLSCR1, ARHGAP25, MAPK11, ZNF385C, NAPSA, TOX2, CD207, IL4I1, SPATC1, NPR2, LAMP5, DNAI3, SP2, MYO1A, TAS2R10, OPN3, ANKRD52, EID3, GJA4, EVC2, CCL17, LAIR2, TSPAN15, RPL23AP60, SLC35C1,
TICAM1, TAS2R42, KCTD14, ALG1L6P, TSPAN13, TRIM25, VAV2, CLDN23, DSCAML1, UNC93B5, CTDP1, EIF3FP3, PHKG1P2, ZBED4, LRRC18, ANKRD53, HGF, IGLV5-52, RPL18AP7, UNC119, OR52P1, UFSP1, SH2D3C, INO80B-WBP1, ASCL4,
TRPM2, OR3A1, CRYM, LRRC3, C1GALT1P3, CX3CR1, ACTRT3, MARCHF9, PPP1R1C, CNTF, THAP12P7, PRX, GIMAP8, USP41P, CARMIL2, HRNR, IL36G, FAM106C, GCGR, CCR5, TMOD4, NHLRC4, TRIM14, RGL1, SLC31A1P1,
ADGRF4, DUX4L26, TOMM20L, CDKN2D, HCK, STEAP1B, ZDHHC18, ZNF287, SEC24A, ABCA7, CLCN5, ATOH8, CCNB3, INSYN2A, ASIP, SLC27A4, CCR1, WDR81, IDH3A, LRRC37A6P, ZFP28, JADE3, SNX18P26, SIRPA, FAM86C1P,
KMT2B, TBKBP1, KLF4, SH3TC1, TLR1, ADCY7, FMNL1, TSSK4, GPS2P1, FAM86HP, E2F3P1, ENPP3, AGGF1P2, KRT18P41, ELL, CTRL, SHANK1, TMEM255A, TMEM267, PTPRJ, CHRFAM7A, OSM, ENKD1, TLDC2, COBL,
ABI3, PTP4A3, TESK1, LMNB1, UBQLN4P1, HERC5, TOMM40L, TET3, SINHCAFP1, STK11IP, TMEM187, RPL7AP28, CD244, ANO9, MSTO2P, BBOF1, MROH8, CHRNA10, CARM1, NUBP1, AKAP3, ZNF602P, ZNF878, TNFAIP3, NT5C1B,
CCDC71, ZDHHC5, SESN2, POM121B, ZNF513, PTPRS, TRGV2, ZBTB42, YJU2, SLC9A8, DFFBP1, INSL4, PROKR1, CLDN20, SPNS3, TBC1D25, GPR171, RPS2P32, SYK, GPR34, MS4A4A, TAGAP, CYTH4, LY75-CD302, HLA-DRB1,
IGHE, CRIP1, DEF6, GAS6, SYTL3, SPAG6, CCL22, ADAM19, KTI12, CASKIN2, ANKRD20A17P, CD300A, CD99P1, CD79A, CD53, BCL2A1, SPCS2P4, LHFPL1, TRIM6-TRIM34, IGHM, ACOD1, LRRC26, SLC15A3, PLEKHN1, TIGIT,
GLUD1P3, CFB, RAP1AP, NOP9, RANBP10, CSAG2, KREMEN2, NME8, CMTR1, SLC52A2, SCML2, HLA-DRB3, IZUMO4, MTND4LP14, TMEM39B
